Organism: Homo sapiens
Source: Probes & Drugs

Targets (7):
- PDE4A (phosphodiesterase 4A): biochemical pActivity 4.66
- PDE4B (phosphodiesterase 4B): biochemical pActivity 4.66
- PDE4C (phosphodiesterase 4C): biochemical pActivity 4.66
- PDE4D (phosphodiesterase 4D): biochemical pActivity 4.66
- PRKACA (protein kinase cAMP-activated catalytic subunit alpha): biochemical pActivity 4.7
- PRKACB (protein kinase cAMP-activated catalytic subunit beta): biochemical pActivity 4.7
- PRKACG (protein kinase cAMP-activated catalytic subunit gamma): biochemical pActivity 4.7

Compound: PD052881
